Organism: Xenopus laevis
Source: Gene Ontology annotations
Aspect: biological process
Evidence codes: ISS sequence or structural similarity

Genes annotated directly (1):
- selenok.S (selenoprotein K S homeolog): acts upstream of or within, ISS

Further genes annotated to more specific terms (1):
zdhhc15.L

GO term: protein palmitoylation
The covalent attachment of a palmitoyl group to a protein.
Identifier: GO:0018345
Synonyms: protein amino acid palmitoylation
Parent terms: is a protein lipidation; is a protein acylation
Child terms with annotated genes: peptidyl-L-cysteine S-palmitoylation (1)
